Organism: Caenorhabditis elegans
Source: WormEnrichr library Phenotypes WormBase 2018
Set type: genes associated with a phenotype

Genes (12):
aph-2, clec-178, dpl-1, mes-1, mex-1, mex-3, mex-6, mom-2, pal-1, skn-1, spn-4, wrm-1

Gene set: muscle excess WBPhenotype:0000715
